protein phosphatase activator activity
Homo sapiens, Gene Ontology annotations

Binds to and increases the activity of a protein phosphatase.

Identifier: GO:0072542
Parent terms: is a phosphatase activator activity; is a protein phosphatase regulator activity
Child terms with annotated genes: protein tyrosine phosphatase activator activity (5)
Aspect: molecular function
Evidence codes: IBA biological aspect of ancestor; IDA direct assay; IEA electronic annotation; IMP mutant phenotype; ISS sequence or structural similarity

Genes annotated directly (11):
- PPP2R5A (protein phosphatase 2 regulatory subunit B'alpha): contributes to, IMP (has input PPP2CA) PMID:21075214
- PPP1R15A (protein phosphatase 1 regulatory subunit 15A): enables, IDA PMID:21518769
- PHACTR4 (phosphatase and actin regulator 4): enables, ISS; IEA
- AMBRA1 (autophagy and beclin 1 regulator 1): enables, IDA (has input PPP2CA) PMID:25438055; IDA PMID:30513302
- CALM2 (calmodulin 2): enables, IDA PMID:8631777; IEA
- CALM3 (calmodulin 3): enables, IDA PMID:8631777; IEA
- VRK3 (VRK serine/threonine kinase 3): enables, IEA
- B3GAT3 (beta-1,3-glucuronyltransferase 3): enables, IDA PMID:24425863
- CALM1 (calmodulin 1): enables, IDA PMID:8631777; IEA
- HSP90AB1 (heat shock protein 90 alpha family class B member 1): enables, IDA PMID:26593036
- GNA12 (G protein subunit alpha 12): enables, IDA (has input PPP2CA) PMID:15525651

Genes annotated directly: enables, IBA (8):
PPP2R5B PPP2R5C PPP2R5D PPP2R5E PPP4R3A PPP4R3B PPP4R3C TIPRL

Further genes annotated to more specific terms (5):
- IGFBP3 (insulin like growth factor binding protein 3)
- VCAN (versican)
- SLC39A10 (solute carrier family 39 member 10)
- CD33 (CD33 molecule)
- PTPA (protein phosphatase 2 phosphatase activator)
